Organism: Mus musculus
Source: miEAA, NPInter mature

microRNAs (37):
- mmu-miR-1942
- mmu-miR-376c-3p
- mmu-miR-200a-3p
- mmu-miR-759
- mmu-miR-186-3p
- mmu-miR-490-3p
- mmu-miR-496a-3p
- mmu-miR-183-3p
- mmu-miR-486a-5p
- mmu-miR-335-3p
- mmu-miR-207
- mmu-miR-139-3p
- mmu-miR-23a-3p
- mmu-miR-804
- mmu-miR-142a-3p
- mmu-miR-503-3p
- mmu-miR-340-3p
- mmu-miR-10a-3p
- mmu-miR-101a-3p
- mmu-miR-299a-3p
- mmu-miR-203-3p
- mmu-miR-338-3p
- mmu-miR-141-3p
- mmu-miR-669f-3p
- mmu-miR-144-3p
- mmu-miR-879-3p
- mmu-miR-292a-3p
- mmu-miR-101b-3p
- mmu-miR-509-3p
- mmu-miR-323-3p
- mmu-miR-23b-3p
- mmu-miR-1896
- mmu-miR-493-3p
- mmu-miR-3475-3p
- mmu-miR-16-1-3p
- mmu-miR-290a-3p
- mmu-miR-96-5p

microRNA set: Ccng2
